OE21
Homo sapiens, Harmonizome dataset CCLE Cell Line Gene CNV Profiles

Set type: cell line
Association: gene-cell line associations by copy number variation of gene across cell lines
Measurement: copy number variation by microarray

High copy number (290):
MEPCE PCOLCE-AS1 EPO MIR4653 TRIM56 PLOD3 EFCAB10 KMT2E NAT16 KMT2E-AS1 ZNHIT1 ATXN7L1 NYAP1 SERPINE1 MUC17 LRCH4 MUC12 AP1S1 NCOA5 RINT1 POP7 FBXO24 GIGYF1 CLDN15 VGF
TFR2 AGFG2 MOSPD3 SPACDR PCOLCE SRPK2 ACTL6B MOGAT3 FIS1 ZCWPW1 IFT22 PPP1R35 PUS7 TSC22D4 GNB2 SAP25 TRIP6 SRRT UFSP1 EPHB4 SLC12A9 ACHE ZAN LHFPL3-AS1 LHFPL3-AS2
SH2B2 LOC100289561 MIR4285 SPDYE6 LOC100630923 ORAI2 PRKRIP1 MIR4467 POLR2J LRWD1 ALKBH4 MIR5090 CUX1 POLR2J3 ARMC10 RPL19P12 NAPEPLD PSMC2 PMPCB SLC26A5 DPY19L2P2 DNAJC2 LRRC17 ORC5 FBXL13
UPK3BL1 POLR2J2 RELN FAM185A RASA4 SPDYE2 SPDYE2B MYL10 NUMA1 FOLR1 IL18BP RNF121 MIR3165 FOLR3 ANAPC15 LRTOMT LAMTOR1 ZNF789 PTCD1 BUD31 MIR106B MCM7 MIR93 MIR25 ZBED8L
ZNF394 ZKSCAN5 ATP5MF-PTCD1 CPSF4 AP4M1 ZNF655 ATP5MF CYP3A7-CYP3A51P CYP3A4 CYP3A43 MIR5692C2 PMS2P1 SPDYE3 TAF6 LAMTOR4 MBLAC1 CYP3A5 CYP3A7 MIR4658 CNPY4 CASTOR3P GAL3ST4 TRAPPC14 STAG3 GJC3
AZGP1P1 COPS6 ZSCAN25 TMEM225B AZGP1 OR2AE1 TRIM4 PILRB PILRA PVRIG GPC2 ZSCAN21 ZKSCAN1 ZNF3 LINC01004 EGFR-AS1 COL26A1 FAM86C1P LOC100133315 LOC100129216 DEFB108B VOPP1 LANCL2 NPTX2 PDAP1
ARPC1B TRRAP TMEM130 MIR3609 ARPC1A MYH16 KPNA7 SMURF1 EGFR FAM27C UNC5A VSTM2A-OT1 VSTM2A PGAP4 BAAT ALDOB MRPL50 ZNF189 PLPPR1 FAM226A FAM226B ARB2A SEC61G PPP1R27 P4HB
MCRIP1 GCGR ARHGDIA ALYREF ARL16 ANAPC11 SLC25A10 MRPL12 HGS INPPL1 PHOX2A FOLR2 CLPB OR5T1 OR8H1 TAC1 OR8K1 OR5M3 OR5M9 OR8J1 OR8K3 LINC01446 OXLD1 PDE6G CCDC137
TSPAN10 BHLHA15 MGC72080 LMTK2 ASNS HPVC1 BRI3 TECPR1 LINC00626 KRTAP5-7 KRTAP5-9 KRTAP5-8 KRTAP5-10 OR8U1 OR8U3 LHFPL3 DPT NPLOC4 OR5T3 FSCN2 FAAP100 BAIAP2L1 SOAT1 NADSYN1 KRTAP5-11
DHCR7 FLJ42102 OR8U8 CTTNBP2NL OR5J2 OR5T2 LOC100130849 WRNIP1 OR5AS1 OR8H3 OR8J3 OR8K5 OR7E5P OR5F1 MYLK4 OR5I1 OR10AG1 OR5W2 OR8I2 OR8H2 MIR3147 GUSBP10 ZNF479 TYW1 SPANXA2-OT1
LOC100287704 ZNF716 DKFZp434L192 ZNF733P LOC650226 PACRG MIR3664 ZNF804B ZMAT3 PHKG1 SUMF2 ZNF419 ZNF772 CHCHD2 NUPR2 CCT6A SNORA15 NIPSNAP2 PSPH SEPTIN14 MRPS17 ZNF713 MRGPRD FKBP9P1 MRGPRF
KCNMB2 SHANK2-AS1 MIR139 PDE2A ARAP1 PTPRT ATG16L2 STARD10 MIR4692 TPCN2 CCDC7 KLF12 PIBF1 SLC2A9 SHANK2

Low copy number (323):
CTNS, PKD1P1, ANKRD44, SHPK, FADS6, GABPB1, HOMER1, MIR4529, FGD5P1, TCF4, SLC39A12, TPRXL, TRPV1, FAM47A, NOMO3, MROH9, EFCAB11, XRCC6P5, RACK1, SUCLG2, GPR139, RSU1, IL1RAPL1, GLT1D1, GSDMC,
OR2T27, ADAMTS20, ITGBL1, ADGRE1, FHOD3, MIR4691, NDUFS8, ALDH3B1, ANKRD20A11P, TCIRG1, PIR, HSPA13, KMT5B, C21orf91-OT1, LINC03147, BTG3, CHKA, MIR125B2, MIR99A, MIRLET7C, TMPRSS15, SIRT7, PYCR1, MAFG, MAFG-AS1,
NPB, PCYT2, MYADML2, PIR-FIGF, SAMSN1-AS1, LOC388813, RBM11, C21orf91, CXADR, NOTUM, LRP1B, SAMSN1, ABCC13, UNC93B1, LINC01549, ZFHX3, STRA13, ASPSCR1, NRIP1, LIPI, DCXR, DUS1L, RAC3, GPS1, LRRC45,
FASN, TEX19, UTS2R, CD7, RFNG, SECTM1, SLC16A3, CSNK1D, PLAAT5, TGFBR3, SCGB1A1, AHNAK, SCGB2A1, SCGB1D1, SCGB1D2, FTH1, SLC22A9, SLC22A10, POLR2G, TMEM223, TMEM179B, TAF6L, SNORD29, SNORD22, SLC3A2,
SNORD25, SNORD28, SNORD27, SNHG1, SNORD30, SNORD31, SNORD26, ZBTB3, HNRNPUL2, TTC9C, HNRNPUL2-BSCL2, RNGTT, OGFOD3, OR4A47, INTS5, GANAB, B3GAT3, UBXN1, C11ORF48, CSKMT, TUT1, EEF1G, ROM1, SNORA57, UQCC3,
BSCL2, LRRN4CL, GNG3, SLC22A6, CHRM1, ASRGL1, SCGB1D4, BEST1, MIR1908, FADS2, RAB3IL1, FADS1, SLC22A25, STX5, WDR74, NXF1, OR4C3, LGALS12, PLAAT4, PLAAT2, SPINDOC, ZFTA, RTN3, LOC641367, ZNF100,
FADS3, ZNF493, LINC00664, CYBC1, HEXD, FOXK2, MIR1270, ZNF486, FNBP4, AGBL2, OR4X1, OR4X2, OR4S1, OR4B1, RNU6-53P, FN3K, FN3KRP, RAB40B, MTA2, EML3, ATL3, MARK2, RCOR2, SLC22A8, ZNF430,
ZNF708, MS4A13, NARF, ZNF681, SLC15A3, TMEM109, PRPF19, TMEM132A, ZP1, CCDC86, PTGDR2, MS4A10, MS4A8, MS4A15, MIR1237, RPS6KA4, POTED, ZNF85, ZNF714, ZNF431, MIR99AHG, FAM180B, KBTBD4, PTPMT1, C1QTNF4,
NDUFS3, MTCH2, ZNF750, BAD, GPR137, TRMT112, PPP1R14B, KCNK4, CCDC88B, ESRRA, CATSPERZ, PRDX5, ZNF43, INCENP, ZNF626, MS4A6E, MS4A7, MS4A5, ZNF738, CD5, OR4C45, LINC00301, RPSA2, NUP160, WDR45B,
PLCB3, FKBP2, ZNF208, LRMDA, MS4A12, NAA40, COX8A, ZNF98, ZNF729, ZNF492, GOLGA2P9, MS4A14, SLC22A24, CD6, MIR3156-3, ZNF676, OR4C46, CHODL, CCDC57, TBCD, FLRT1, NUDT22, DNAJC4, TRPT1, VEGFB,
ZNF724, OR4A5, SCGB2A2, COL4A1, MS4A6A, FAM90A10, FAM90A7, VPS37C, MRPL16, TRIM49B, TRIM51G, ZNF675, ZNF728, GSTT4, ZNF91, MS4A3, OOSP2, ZNF99, MS4A4A, PSD3, FOLH1, OR10V1, SPAG11A, RABGAP1L, CELF1,
PLAAT3, FERMT3, OR4A15, OR4A16, TRIM51HP, MS4A2, CBLIF, USP25, OR10V2P, TRIM64C, DDB2, NR1H3, PACSIN3, ACP2, ARFGAP2, OSBP, MIR3162, OR4C12, OR4C13, SNORD67, MIR5582, RAPSN, PSMC3, OR4D11, OR4D9,
STIP1, MACROD1, OR5AN1, MYBPC3, MADD, TCN1, DEFB4B, LOC646813, CSTPP1, STX3, PATL1, NDUFB2, NDUFB2-AS1, ADCK2, MKRN1, LRP4-AS1, MDK, MIR4688, CHRM4, SLC39A13, MPEG1, DTX4, FAM111A
